negative regulation of peptide secretion
Gallus gallus, Gene Ontology annotations

Any process that stops, prevents, or reduces the frequency, rate, or extent of peptide secretion.

Identifier: GO:0002792
Synonyms: down regulation of peptide secretion; down-regulation of peptide secretion; downregulation of peptide secretion
Parent terms: is a regulation of peptide secretion; is a negative regulation of secretion
Regulates: negatively regulates peptide secretion
Child terms with annotated genes: negative regulation of peptide hormone secretion (18)
Aspect: biological process
Evidence codes: IEA electronic annotation

Genes annotated directly (2):
- CD74 (CD74 molecule): involved in, IEA
- NPY2R (neuropeptide Y receptor Y2): involved in, IEA

Further genes annotated to more specific terms (18):
SRRM3, ABCC8, CCN3, INHBB, FFAR4, FAM3D, FOXO1, HTR1F, CRHBP, ADRA2A, LOC107051846, KLF7, CHGA, IGF1, GNAZ, SIRT4, KCNJ11, REST
